Organism: Mus musculus
Source: miEAA, NPInter mature

microRNAs (4):
mmu-miR-495-3p, mmu-miR-500-3p, mmu-miR-501-3p, mmu-miR-543-3p

microRNA set: NONMMUG036126
